retinal rod
Homo sapiens, Harmonizome dataset TISSUES Text-mining Tissue Protein Expression Evidence Scores

Major photoreceptor cell of vertebrate retina (about 125 million in a human eye). Columnar cells having three distinct regions: a region adjacent to, and synapsed with, the neural layer of the retina contains the nucleus and other cytoplasmic organelles, below this is the inner segment, rich in mitochondria, that is connected through a thin neck (in which is located a ciliary body) to the outer segment. The outer segment largely consists of a stack of discs (membrane infoldings that are incompletely separated in cones) that are continually replenished near the inner segment and that are shed from the distal end and phagocytosed by the pigmented epithelium. The membranes of the discs are rich in rhodopsin, the pigment that absorbs light. (BRENDA Tissue and Enzyme Source Ontology, BTO_0001024)

Set type: tissue
Association: protein-tissue associations from automated text-mining of biomedical literature
Measurement: association by text-mining

Genes (125):
RHO, SLC24A1, GRK1, RCVRN, SAG, GUCY2C, NPR1, PDE6A, PDE6C, PDE6B, PDC, GUCY2D, PDE11A, PDE5A, PPEF2, GUCA1B, ABCA4, GUCY1B2, GUCY1A2, DMTN, PDE6G, SRGN, OPN4, GNA15, GNA11,
CALM2, CALM3, CALM1, PDE10A, RP2, KCNV2, CABP2, CABP5, ELOVL4, GUCA1A, RHOD, CRYGD, SLC24A5, CERKL, GUCY2F, CABP4, NME4, NME3, SLC8B1, NMT2, RERG, GUCY1A1, GNAT1, SLC24A4, DOK3,
PHLPP2, GUCY1B1, GNAT2, SLC24A3, ACER3, AIPL1, CNGA1, PRCD, SYNPR, PRPH2, NACA3P, SUCLG2, HCN1, PDE6D, NME2, GNB5, RAB8A, GRB14, RGS11, CRX, ARR3, NACA, NPR2, CMAS, CHAD,
MGAM, RGS7, DNAH8, CNGB1, CERK, ARRB1, ENPP3, RBP3, PLCB2, CNGA3, NGDN, SLC8A1, SAR1A, TRPM1, CHIA, GNB3, PIAS3, NR2E3, DDAH2, CTBP2, GNB1, SLC26A2, SLC8A2, CDH6, ADCY4,
OGN, ADCY7, PDHX, ALYREF, ADCY5, SNED1, PDCL, ADCY1, ADCY9, ADCY3, PPA1, SDF4, GUK1, ENPP1, ADCY10, ASPN, CA2, NGB, NRL, ADCY8, ANXA4, PPEF1, ADCY6, TGM4, ADCY2
